artery endothelium
Mus musculus, Alliance of Genome Resources curated wild-type expression

Identifier: EMAPA:35148
Parent terms: is a arterial system endothelium; part of artery; part of artery tunica intima
Aspect: anatomical structure

Genes expressed here (11):
- Ccn5 (cellular communication network factor 5): (TS24, immunohistochemistry) PMID:18481203
- Jag1 (jagged 1): (TS17, RNA in situ) PMID:26577899; (TS19, immunohistochemistry) PMID:26577899
- Bmx (BMX non-receptor tyrosine kinase): (TS28, knock-in reporter) PMID:11416142; (TS20, RNA in situ) PMID:9323053; 1 more
- Aff1 (AF4/FMR2 family, member 1): (TS22, RNA in situ) PMID:9365243
- Plcg2 (phospholipase C, gamma 2): (TS21, knock-in reporter) PMID:19056831
- Pecam1 (platelet/endothelial cell adhesion molecule 1): (TS22, immunohistochemistry) PMID:27181681; (TS22, immunohistochemistry) PMID:20713964; 6 more
- Ccn2 (cellular communication network factor 2): (TS22, RNA in situ) PMID:12712324; (TS24, immunohistochemistry) PMID:18481203
- Mecom (MDS1 and EVI1 complex locus): (TS17, knock-in reporter) PMID:34407416
- Dll4 (delta like canonical Notch ligand 4): (TS28, RNA in situ) PMID:10837024
- Tek (TEK receptor tyrosine kinase): (TS28, RNA in situ) PMID:1630810
- Vwf (Von Willebrand factor): (TS28, immunohistochemistry) PMID:1630810
